Organism: Homo sapiens
Source: ChEA3 tissue library, muscle
Content: genes co-expressed with the factor in samples of this tissue

Co-expressed genes (300):
ASAP2 PDGFC CD82 STK17B DBH CUZD1 CDC42EP3 RAP1GDS1 ANTXR1 LDLRAD3 NNMT EPS8 KCNH1 DUSP4 LRRC17 SMIM3 LSP1 PRKD1 SARDH RASA1 JAM3 AK5 TCP11L1 FAM3C EVC
PAPSS1 HHAT CHRNA1 DEPDC7 ZNF699 OLFML3 PTPN12 MUSK TNS3 SRPX2 ALDH3B1 CAVIN2 MOB1A STARD13 GALNT7 PTCHD4 ZMAT3 KIF13B MICAL1 ITGA10 AC009237.17 AC009238.7 ITGBL1 IQGAP1 PON2
IFITM10 APBB2 PRKX ARHGEF2 ADAM10 SNAI2 P4HA2 MYBL1 STC2 FMN1 DSEL CH507-42P11.8 B3GALT2 SAMD5 ALPL HOXC13 ADAM17 C1GALT1 ARHGEF28 PIGCP1 TRAK2 GGCX TMX1 PDLIM4 CATSPER1
VGLL3 AC093616.4 MAN2A1 KCNJ6 ARL4A PTGER2 DNAJB4 CAV1 OXTR VPS4B ELK3 IRAK4 TMEM169 UGCG WDFY2 ZNF668 TM9SF3 EVC2 TGFBR2 MYO1E HOXB7 PLCB3 BLK CPPED1 CNN3
NPTX2 ARFGAP3 NCBP2 TMOD3 BCAR3 FAM3C2P TMEM123 BCL2L1 ARB2A SYT1 TDP1 RP11-564D11.3 TSHZ3 RP11-295K3.1 FAM111A DDX27 FADS3 SP140L NRXN2 TNPO1 MYCL RECQL NTM TMEFF2 AP3B1
ITPRIPL2 MAP4K4 CEP164 CNOT8 CDK15 VCF1 GASK1B PURB PSORS1C1 MAMDC2 XRN2 ACTN4 TWIST1 ARF6 HIF1A MANEA EMB FGF14 MYO5A STK38 PARP4 ATP10D POLH SEPTIN11 DYNC1LI2
MME FERMT3 SPART ADAMTS2 ERLIN1 FTSJ1 TCEAL4 ACTR3 CDH13 CCDC15 TRIM38 TGFBRAP1 TRIM59 HTRA1 SCN8A RP1-302G2.5 ADSS2 MPP4 SSR3 PDE10A TRAM2 CH17-140K24.5 SMC6 SOAT1 ZNF845
LDAH TMCO1 SEC22B PCDHB7 PCDHB8 SPARC PCDHB12 SPTLC1 CD63 PCDHGB1 CDH15 RP13-461N9.2 RAB22A STX2 GPR153 STT3A ROCK1 VANGL1 SIX2 IKBIP MAP3K5 TGOLN2 LAMA2 GLS AGPS
DYNC1I2 GTF2E2 TWF1 ITGB5 ELOVL3 SRBD1 FRMD6 RTL10 ELAVL2 CD109 GGT5 DNAJB14 EXOC1 NQO1 S100A5 BACE2 TMSB10 TMX3 SACM1L TCEAL3 HOXC11 SFXN3 SLFN12 MYOF TMEM50A
NECTIN3 RCN3 ETAA1 RP11-61L23.2 MLPH TOR1A ADARB1 CDK5R1 GOPC NEK6 CCNY PIGK MT1E PLEKHA6 ASCC3 HLA-A KRT8P14 CTTNBP2NL EIF2AK4 WASHC4 IL21R ERRFI1 SLC31A2 RASA3 MGAT2
SOCS4 ODF2 CHD3 RASGRF1 CSNK1G1 S100A16 UCK2 ITGA3 CAPZA1 NANP RUNX1 SMIM15 ABL2 FN1 SPATS2L CCNG2 TRAM1L1 SYNCRIP PROSER2 MYOD1 PARVA PIK3CD BCL10 RP11-686D22.3 CAV2
ZNF816 SKP2 PSEN1 OS9 SNAPC1 SYT8 CHIT1 MIS18BP1 MYO1B ARHGAP11A LYPD6B CALU DERA ADAMTS5 CEP152 TGFBI ATP2B1 IFI16 TMED10 OSBPL3 GRAMD2B ITGB1 LCA5 DNAJC14 SLC71A2

Transcription factor: RUNX2 (RUNX family transcription factor 2)
